# Spondyloepimetaphyseal dysplasia Missouri type

Organism: Homo sapiens
Source: Enrichr library Rare Diseases AutoRIF Gene Lists
Set type: genes associated with a disease
Resource: https://amp.pharm.mssm.edu/geneshot/

Genes (9):
COL10A1 COL11A1 COL11A2 COL2A1 COL9A2 COL9A3 FGFR3 MMP13 MMP9
